# Oxidoreductase Act, Reduced Flavin or Flavoprotein as One Donor, and Incorp of One Atom of Oxygen (GO:0016712)

Organism: Homo sapiens
Source: Enrichr library GO Molecular Function 2026
Set type: genes annotated to a Gene Ontology molecular function
Resource: http://www.geneontology.org/

Genes (37):
- CYP2S1 (cytochrome P450 family 2 subfamily S member 1)
- CYP3A4 (cytochrome P450 family 3 subfamily A member 4)
- CYP8B1 (cytochrome P450 family 8 subfamily B member 1)
- CYP2C8 (cytochrome P450 family 2 subfamily C member 8)
- CYP19A1 (cytochrome P450 family 19 subfamily A member 1)
- CYP4A11 (cytochrome P450 family 4 subfamily A member 11)
- CYP3A5 (cytochrome P450 family 3 subfamily A member 5)
- CYP4F2 (cytochrome P450 family 4 subfamily F member 2)
- CYP21A2 (cytochrome P450 family 21 subfamily A member 2)
- CYP2C18 (cytochrome P450 family 2 subfamily C member 18)
- CYP3A43 (cytochrome P450 family 3 subfamily A member 43)
- CYP2F1 (cytochrome P450 family 2 subfamily F member 1)
- CYP4F3 (cytochrome P450 family 4 subfamily F member 3)
- CYP7A1 (cytochrome P450 family 7 subfamily A member 1)
- CYP2E1 (cytochrome P450 family 2 subfamily E member 1)
- CYP2A6 (cytochrome P450 family 2 subfamily A member 6)
- CYP2A13 (cytochrome P450 family 2 subfamily A member 13)
- CYP2D7 (cytochrome P450 family 2 subfamily D member 7 (gene/pseudogene))
- CYP1A1 (cytochrome P450 family 1 subfamily A member 1)
- CYP1B1 (cytochrome P450 family 1 subfamily B member 1)
- CYP2U1 (cytochrome P450 family 2 subfamily U member 1)
- CYP2A7 (cytochrome P450 family 2 subfamily A member 7)
- HMOX2 (heme oxygenase 2)
- CYP2J2 (cytochrome P450 family 2 subfamily J member 2)
- CYP4A22 (cytochrome P450 family 4 subfamily A member 22)
- CYP2W1 (cytochrome P450 family 2 subfamily W member 1)
- HMOX1 (heme oxygenase 1)
- CYP2D6 (cytochrome P450 family 2 subfamily D member 6 (gene/pseudogene))
- CYP2C19 (cytochrome P450 family 2 subfamily C member 19)
- CYP51A1 (cytochrome P450 family 51 subfamily A member 1)
- CYP3A7 (cytochrome P450 family 3 subfamily A member 7)
- CYP17A1 (cytochrome P450 family 17 subfamily A member 1)
- CYP2B6 (cytochrome P450 family 2 subfamily B member 6)
- CYP1A2 (cytochrome P450 family 1 subfamily A member 2)
- CYP2C9 (cytochrome P450 family 2 subfamily C member 9)
- CYP2R1 (cytochrome P450 family 2 subfamily R member 1)
- CYP4F12 (cytochrome P450 family 4 subfamily F member 12)
